Set: USF2
Species: Homo sapiens
Database: Harmonizome dataset JASPAR Predicted Human Transcription Factor Targets 2025
Description: upstream transcription factor 2, c-fos interacting. This gene encodes a member of the basic helix-loop-helix leucine zipper family, and can function as a cellular transcription factor. The encoded protein can activate transcription through pyrimidine-rich initiator (Inr) elements and E-box motifs. Two transcript variants encoding distinct isoforms have been identified for this gene. [provided by RefSeq, Jul 2008] (NCBI Entrez Gene Database, 7392)
Link: https://ncbi.nlm.nih.gov/gene/7392
Set type: transcription factor
Association: target gene-transcription factor associations predicted using known transcription factor binding site motifs
Measurement: association by computational motif search

Genes (1595):
GET4, H4C15, ZNF679, ZNF212, NOSTRIN, OR11A1, LAMP1, TRIM50, FKBP6, MX1, SGK3, GTPBP6, SLC25A31, KAT5, XKR9, CLCN7, PPY, FAM174C, ENTHD1, NAPSA, PROC, DHDDS, RNF138, GDNF, CDK5RAP3,
NMRK2, BCL2L13, H2AC11, PRSS38, OR2H1, MMACHC, TRIM74, PKN1, CENPS-CORT, RAB26, TEX28, TKTL1, SLK, H3C13, GOLGA8B, ILF3, BAX, DVL2, RNASEK, THAP8, WDR62, GALNS, LACTB2, RRAGB, HNRNPH2,
PIP4P1, PCNX4, CSTB, CIART, SLC39A13-AS1, MRPL43, ZNF814, LAMTOR5, TSNARE1, MYOCOS, SIRT2, LIMK1, CTSD, WDR55, TTC24, OXA1L, ATP7A, PGK1, CYGB, CCL18, PNMA6A, ZAR1L, PRR20E, QTRT1, LRTM1,
SPDYE16, KRTAP2-2, EIF5AL1, CADPS, SNRNP35, CC2D1B, PLEKHG4, MS4A5, VPS72, VN1R5, NKIRAS1, NAGLU, DCDC2, CD22, FAM25G, COPS4, SDE2, NPIPB12, NHLRC1, GALP, SFTPA2, COL26A1, RBSN, HECA, ZG16,
CCDC182, RPH3A, SRGAP2, TSPAN16, FAM114A2, MFAP3, KYAT1, CTDP1, FN3K, HTATIP2, IKBKG, RRP1B, TRIM6-TRIM34, PRPF18, ZNG1A, MED30, IGF2R, PICALM, MTHFR, WASHC2A, WASHC2C, CUTA, AMDHD2, SNRPA, SYT12,
MED28, TUG1, MORC2, DHX35, VPS11, GLYR1, GMNN, HSPBAP1, GTF2A1, FNIP1, EIF4G1, EPS8L2, SLC25A13, TMEM171, NDUFAF1, ALDH3B2, PSG8, H2AB2, DNPH1, TKTL2, BEX3, GIMAP5, KCNU1, GMPPB, COX7B2,
ZNF738, TESMIN, MRPL49, FAU, AMN1, ATP6V1G1, SLC23A1, GNPDA1, KRTAP9-3, COLEC11, LONP1, PLD6, GNB2, USP48, CCNYL1, DYM, KDM6A, TEDC2, EGFL7, SHMT1, LMTK2, TNRC6A, WSB1, MBTD1, IL34,
PSG3, PSG11, MAX, RNF7, DAG1, OLAH, TTLL4, HELT, KLRG1, ZNF75A, LYG2, DOK3, KRTAP2-3, RNF227, TANK, TPSB2, MRRF, RBM18, ARF6, HABP2, RAD23A, BOK, LRFN4, SLC13A3, HUS1,
CSP2, MTDH, MRPL33, GPRC6A, VPS35, SULT1A4, KLF9, ISG15, CHID1, ADCK1, RPAP1, CTSF, ZNF438, PPP2R3B, FFAR2, GOLGA6L2, BZW2, IL32, SPATA45, LDHD, PNMA5, DDX18, UBA52, GGA2, FRMD4A,
DNAJC13, PRDX3, GAGE12C, GAGE1, GAGE13, GAGE12H, GAGE12J, GAGE12D, GAGE12E, GAGE12F, GAGE12G, GAGE2E, GAGE2A, CLCF1, IL3RA, NFRKB, DAZAP1, TAF4B, CD300LF, MCCC2, FANCG, DOC2A, SULT1A3, CRB3, ATP6V1E1,
MYDGF, POLR2J3, HOOK1, SPMIP10, GMEB1, RPEL1, DCAF4L2, LILRA4, SH3BP5, RNASE7, CARHSP1, LY6E, TJP3, LNX1, NPIPB11, SET, AKR1B10, KLC3, PPM1E, MYH7B, PEX3, ARRDC5, TMEM191C, MIPEP, HSFX1,
RYR1, FAM90A1, DRAXIN, GDAP1, CAPN8, ARF4, CELA3A, GPAA1, RND3, NKX2-6, TSPAN32, MAPRE1, FZR1, FBF1, FXYD1, TMEM92, MICOS10, SGCA, GRM1, FAM161B, ACOD1, PIK3R3, GOLGA6C, DNAJC5, PRTN3,
SRMS, DZIP1, IL9R, UMOD, ADNP2, SCYGR7, ATG5, TNFRSF6B, XRCC3, ZFYVE21, CEACAM20, ACSM2A, GPC2, ZNF341, CERS1, UFC1, NACA, PINX1, LACRT, ZNF534, ARMC1, N4BP1, CENPE, SHCBP1, REXO2,
CARNS1, GPR37L1, AP5S1, SOAT2, CBFA2T2, SLC66A2, KCNMB3, MED26, FOLR2, SPTBN1, CCL17, DHX34, LTBP4, CHAMP1, MPC1L, AZU1, RERG, MTHFD2L, SCNN1D, ZC3H15, AHCYL1, ACP5, PLVAP, LRRC9, SCYGR3,
NR1I3, HS3ST1, XPOT, GABPB2, CDC42SE1, PRSS55, GALNT15, TM4SF20, GCSH, ATP2A2, DNAJC15, TTR, GIN1, MTUS1, OR4F6, TRA2A, MSL3B, SYNCRIP, GPHRA, NLRP7, NIP7, PRR5-ARHGAP8, ZNF382, ANGPTL4, CSRP1,
SLC38A3, POLA1, KCNF1, FCRLB, ANKRD42, SPDYE4, SCGB1D4, LPP, CXCR1, CTHRC1, PATL1, POP7, BAZ2A, KLHL9, GLI3, CD200, NPB, PNMA3, LPO, FUNDC2, DHX40, G6PC3, FAM184B, GSDMC, NFKBIZ,
WDR77, CCNI, MRPS17, FRRS1, FUT5, ZNF57, CRCP, ALPK3, CD36, ADAD1, OIT3, GIGYF1, HPS5, CLCN6, UBE2B, CDKL3, TSR3, GNPTG, ARFGEF2, ZFYVE26, UBE2Q1, MCOLN1, BLOC1S1, SGO1, PHF20L1,
SIRT1, CCND3, ATG3, WWP2, ATP6V1H, HEXA, TMEM116, AP5Z1, VPS33A, NEURL2, AGTRAP, FOXRED2, OSGEP, CUL5, LAMTOR1, TOMT, ATP6V0D1, VXN, PLBD2, PIP4K2C, ZMYND12, RRAGC, HABP4, COA7, NAT8,
RRAGD, FMR1, MRPL37, TMEM219, SPINK9, COMMD9, ZNF789, OLFM2, CREBRF, ZNF367, MRAS, MCM7, ABCA9, MTM1, DUSP12, MORC3, BPIFB6, TERB1, BEX2, PNPLA8, ATIC, CCDC154, IP6K1, ARMCX5-GPRASP2, DIP2B,
ZNF207, TAF6L, JCAD, TBC1D17, TNS3, NAGPA, ATP5ME, PSME3, SLC61A1, MTMR9, RMND1, DCPH1, HOXB4, BLOC1S3, VAC14, MAFG, ZZZ3, CLPSL2, CNDP1, TCN2, TMEM42, LRIG3, RPUSD4, SIRAL1, AGO3,
SLFN14, RELB, ZMYM1, CENPP, TRMO, SCARA3, GABARAPL1, NSMCE2, WASHC5, UBE2D4, URGCP, LHFPL7, GRPEL2, CIPC, UVRAG, SCLY, RGS1, UTP18, PLPP2, BEND3, ETFBKMT, SUMF1, PAGE5, GPNMB, ZNF324,
PPP1R1B, TDRD12, ACD, CD70, GPR15LG, AGTR1, STMN1, ZNF575, APOC2, RBMY1D, MPZ, NYAP1, SCO2, SLC12A8, RNF8, F7, EIF3B, SNX8, RCCD1, AVEN, CYTH4, SLC25A33, RBM19, HMGN1, GHDC,
OPN1MW3, CETN1, YBX1, GEMIN5, NKAIN1, SYPL2, ZFP57, TIGD7, RLF, ADGRE5, CXCR6, SPG21, SMCR8, DDX49, TCEAL8, CCDC169, CCDC169-SOHLH2, CD248, MMAB, MVK, PRICKLE3, ACAP3, HNRNPCL4, LZTS1, ZNF429,
NFX1, CLDN4, ORC6, CCL3, HINFP, PDCD6IP, SMIM30, ALDH3B1, CPNE2, TCL1B, TESK2, ATP5F1D, ZAN, GREM2, GRN, SNAI1, ATXN3, CFH, SAR1B, SEC24A, PLTP, BATF2, LRRC37A2, GALC, KRTAP13-2,
ODF2, NSD1, RAET1G, EGLN2, ZSCAN10, HHAT, PTEN, DNASE1L3, CTAGE8, WNT10A, JUN, OR10H1, CEP15, NFKBIB, ASNS, ASXL2, DAPK2, RABEP1, TNFRSF1B, CDKN2C, IL17C, SEC14L3, IFT122, BTC, ATP6V0E1,
UBA5, DDHD2, ZMAT3, GDPD3, KLHL7, GATA4, DDX39A, ARL2, H2AB1, ZFY, FASN, SLC12A6, COL9A1, GTF3A, ADM, TEC, MCTS2, CAMLG, DDX19B, AARS1, SPZ1, FAM151B, SCAMP3, SMYD3, PRPF19,
ZNF707, MUC5AC, TC2N, CARD16, LORICRIN, STX3, REG4, SYNE4, USP36, PFKL, PHYHIP, OR5C1, GPD1, NECAP2, DPEP3, RNFT2, MEI1, WDR35, REEP4, NXF2B, RHOD, GNL1, TAF1A, KRTAP4-9, LOC100996750,
DMAC2, FAM47E-STBD1, SLC30A5, KRTAP1-4, DENND1A, MAP2K1, TIPIN, PTRH2, KRTAP12-4, NINL, KLF6, PPP1R3C, SLC4A8, COQ6, GHITM, WWOX, NELFCD, BDNF, GLMP, ECD, APOBR, DAZAP2, CRHBP, OR2C1, MLST8,
MYL6B, NANOS1, HDGFL2, PNPLA2, ANKRD33, ATP8A2, TMEM156, TCHP, RPS8, FAM32A, M1AP, C5AR2, RAB39A, MOSPD1, ZBTB24, HNRNPM, SPNS1, LY96, SENP6, DUSP3, VBP1, EVL, UQCR11, GNA13, HERPUD1,
ARL6IP1, LRRC3C, TRAPPC5, FHIP2B, NFILZ, SPTLC3, MAF1, THBS2, ISOC2, ITIH2, PSMG1, TRIM63, OR1R1, NEUROD2, NDUFAB1, FAM163B, FUT3, PRAMEF26, TRMT112, PRDX5, PTDSS2, ACTMAP, XAGE1A, SYS1, ADAMTS13,
TOR3A, HM13, KLHL42, ACTR5, ACOX3, SUV39H1, FNIP2, TMEM269, SH2D1B, HSF2, MASP2, NUPR1, BRWD1, TTC7A, ABCC1, PCDHA4, CCT6B, AFG1L, LDAH, NPRL3, IGFBP2, TRIT1, SPEGNB, TBL1XR1, HBG2,
RFC4, DHX36, HPS1, TACC2, MMP26, ESCO2, ARHGAP44, HMGN4, CD81, ZC3H4, FAM216A, COLEC10, GNG14, RNF10, PWWP3A, WDR5, SPDYE6, MBLAC1, TXLNA, ZNF844, IL4, PCDHA6, OR1L8, GALNT12, SH2D1A,
SNX29, CDKL2, ATP5IF1, HSH2D, RFT1, SIRT5, CXCL11, HLA-E, CNEP1R1, GP1BA, ZNF420, ATAD1, CLSTN3, CCDC22, NRBP1, IRAG2, BTN3A1, DRG2, RPL3L, SSX5, HMGA2, ACOT4, NLRP4, ITIH1, PP2D1,
SLC4A9, UQCRC1, IFITM2, MAP1LC3C, ENO1, SCOC, DPRX, KDM4C, NME4, KCNJ6, ZNF260, H2BK1, MCMBP, SEC23IP, SCYGR8, SLMAP, PLCG2, STC2, NDUFB8, THOC5, CTBP2, CLEC4C, EBLN1, MARCHF2, PIDD1,
CHMP2A, KCNK18, PHTF2, ART5, KRT72, PVALEF, NPIPB3, NPIPB4, PRNP, SKIDA1, PSG9, SSX7, NOCT, SH2D6, ZCCHC8, CTNNA1, PMM1, SAA2, TMEM167B, MYBL2, PER3, SH2D3C, AK8, SULT1A2, SELENOP,
STAG3, SNX5, IFRD2, PNKD, ZNRF2, HDAC11, MRPS35, FHIT, HAGH, MAPRE2, DOCK1, IZUMO2, TRHR, SMIM47, PAGE1, CDPF1, FAM50B, GPHN, PNLDC1, ARHGAP30, SNX22, DDX43, BRIX1, DXO, SGTA,
SMIM19, RPL7L1, YAP1, OCM2, UCHL1, LEFTY1, NLRP12, TBX5, NBPF6, GZMM, LILRB1, PDPR, CD5L, GID8, FHL5, CCDC69, HMGXB4, SYT16, TMEM102, BTNL8, ERC2, PER2, CLRN2, PGRMC2, MZB1,
ZNF441, CMIP, RAB11FIP5, SNAP47, PCSK2, THUMPD3, NKX1-2, TAF10, CCT6A, PSPH, MAST2, PDE8A, TMEM150B, KRTAP19-1, SLC7A3, HSD17B13, MRI1, ADAT2, TLR2, FRMD8, H2BC12, SCRG1, SERPINF1, COG3, SNRPD2,
GARIN1A, PRAMEF9, GPR160, MUC3B, PRAMEF11, PRAMEF6, PRAMEF4, OTULIN-DT, ZNF723, MPHOSPH9, PHF8, PRPF38B, KCNJ2, MPP2, KRT36, TNR, CIAO1, TMEM127, BRK1, SDR9C7, GPSM1, KLHL31, PYROXD1, IPO7, NPM3,
OR10H3, RAB10, FGFRL1, SAXO4, RPL7A, MED22, NBPF8, SRGAP1, CPLX3, ATP5MC1, RERE, BTF3L4, SSX1, BFSP2, NUP50, ARHGEF18, PI16, DNAH14, CASS4, CKMT2, PTPRU, FAM110A, CRIPTO3, PNMA8A, SETD6,
TMEM39B, GPN3, CHGA, C1QC, NTAN1, AZIN1, SUPT16H, TP53I13, CENPM, SMIM45, ZNF418, GCH1, DRAM1, SNRPE, ZSWIM1, GTPBP2, MAD2L1BP, BCL6, GNAT2, PLIN5, ZNF628, RNF207, PDPK1, ACTL8, PRSS53,
LTF, PLA2G3, ITGA4, ANKHD1-EIF4EBP3, ANKHD1, CSNK1E, RSPH9, DHRS7B, CNTNAP4, ARL14EPL, RNF186, PYDC1, GRIFIN, AEN, GLOD5, ANAPC7, LIMS1, PER1, LNC-LBCS, PPP1R27, RETN, FAM3B, ZNF730, ATCAY, CSDE1,
MS4A10, TUBA4B, SLC19A1, PLOD3, ITFG1, CAMKK2, HIGD1C, SPSB1, PCBP4, DPF2, LYRM2, GPR142, PEX11A, WDR93, ZER1, FAHD2B, NFAT5, B4GALT3, DEFB1, LHFPL2, RCBTB2, BTBD2, UBTFL1, OR10G3, FEM1C,
CEACAM21, STAT5A, VCL, UNC45B, B3GALT1, SLC9C2, HPD, STT3A, GNA11, UBE2Z, COX4I2, MUC20, ATG101, PCDHGA8, RPP14, HTD2, EMID1, CLUH, TFR2, MCPH1, SH2D5, POLR3A, BANF2, ZNF829, ZNF568,
MAP3K2, RNASE1, MISP3, ZNF239, KCTD20, PXT1, MDM4, SPPL2B, LSM7, IFRD1, SEC23A, SPPL2C, SH2B2, SIRT4, ACADSB, IKZF5, MLH3, CYP4B1, TIMM44, DDIT3, CHTF18, IPCEF1, SNAPC2, LDHA, JAK1,
LSM10, CCM2, IZUMO4, MOB3A, RGPD1, GOLGA6L7, ATF7IP2, MAVS, CA7, TMPRSS4, SPEM3, LRCH3, RPP38, FSTL4, CLSTN2, NENF, OR13J1, ANKRD62, CCDC197, LTBP1, KCNG1, S100A14, ZNRF3, YIPF2, TIMM29,
FXYD6-FXYD2, ZNF552, CGB8, REG3A, ALPP, EMCN, ITIH6, MT1G, CSNK1G2, PRDM15, MYD88, DUSP13B, DUSP13A, TTYH3, BEST4, PDE4C, PPIP5K2, PKD1L2, ADRB3, IL18RAP, CPA4, TCF7, TM4SF19, PCYT1B, H2BC4,
PMPCB, DLGAP5, PPP1R26, SLC24A5, SLC33A2, TAF6, DCTN5, PALB2, AAAS, S100PBP, CTSB, CFLAR, FAM131C, PDZD8, AKNA, PPIAP39, LOC124905743, SMIM38, RCAN1, LRRC8A, VHLL, PHOSPHO2, KLHL23, CFAP210, ZBTB35,
JPH1, UBE2T, E4F1, PAIP2, SMOX, TUBB2A, ZNF835, KIF3B, DUOX1, OR2A2, NLRP5, DNAJC5B, PTPMT1, TLX2, DIS3L2, VPS25, QDPR, PRP4K, TMEM109, KIF15, REELD1, SCYGR4, BRCA2, SLC25A3, GALNTL6,
TAC4, ERLIN2, PCDHA2, TSC22D2, TAGLN2, CORO1A, EZHIP, UHRF1, FERMT3, HRAS, IDH3B, ADRA1B, KIN, TIMM22, HOMER2, RAMAC, OR6C74, HTR3C, SIRPB1, PKMYT1, SLC38A1, NQO2, AMZ1, ZNF771, BMERB1,
KCNK16, RPS19, SNTB2, NLRP14, ZNF214, MLF1, GDF5, SEC61A2, CPSF4L, CLIC4, MCAT, GFM1, PSG5, ITGBL1, HMBS, FICD, UGT2B7, SPATA46, CDY2B, ABCF3, PLEKHB2, MAN1B1, CT45A8, N4BP3, CCDC28B,
MAPK14, RAB9B, TMEM165, HDAC6, SLC44A5, MAPK8IP1, EFHD1, CLPP, ZNF714, CLEC20A, ERCC6, DPEP1, STPG1, ASB2, IGFN1, GALT, CIITA, SIGLEC7, SLC46A1, ATP2C1, MAGT1, DDA1, TRNAU1AP, RUBCNL, BPY2C,
SPATA31C2, EPRS1, DNAJC2, SLC51B, LY9, MORN3, USP17L2, WASHC3, TULP2, ACSM1, ZNF713, PLAAT3, GPD2, MAP1S, SLC35G6, MRFAP1, CNOT6, UGT2B4, FAM43A, ZNF529, DDO, NDUFA13, NDE1, PLA2G12A, KRTAP1-1,
INSIG2, AQP10, CEPT1, SLC7A8, STOX1, NDUFA6, CDY1B, KLK10, MLANA, SH3GLB1, ZNF114, NECTIN2, NRL, EPB41L5, TYR, ABCC10, ZNF165, AXDND1, SLC25A30, TSPY10, PCBP1, SLC25A19, SLC25A21, PXDNL, SCN11A,
WDR48, PRR15, COQ5, OTOS, OR9A4, WDR89, UBP1, TMEM123, GRK3, TMEM31, ZNF511, YEATS4, ZNF623, LAP3, GABRR1, DBNDD2, HENMT1, TSHR, FARP1, PSMA8, DEFA4, RNASEH2C, DND1, SLC27A2, FAM153A,
TLR4, ADCK2, NMI, GTF2IRD2B, UBE2I, BTNL9, NLRP13, SMARCB1, KLHL22, SAYSD1, RPP40, KDSR-DT, CDY1, CDY2A, LIMS3, RHOT2, OR52N2, ACSM5, SSU72L5, ZBTB32, SLC27A3, HSPB8, IQGAP1, HLA-F, GAA,
PLD3, UBAP2, ITGA7, SBNO1, MARCHF8, GNS, TBC1D30, TDG, UQCC6, TAF8, CHCT1, NUP188, SLC35B2, DOLK, TEX12, ARHGAP12, TULP4, DNAJC16, RIMOC1, GATD1, MAPK3, SPPL3, ARMCX6, LIN52, DNAJC8,
LPIN2, EME1, MRPL41, TRIM55, ZC3H18, ZNF507, SNRPC, SLC35F6, USP9X, CENPA, PPCS, HOXA11, ORAI1, NIT1, PFDN2, DEPDC1, HACL2, LRRC58, BRDT, PIAS4, FKBP5, PSTPIP1, COMMD3-BMI1, KCNE4, CDK7,
MTCH1, CBX6, SLC8B1, CHAF1A, NSUN7, PEPD, VN1R2, COMMD8, DGCR6L, SYNRG, ZBED6, ZC3H11A, TRPM7, HSDL1, DNAAF1, WDR6, SECTM1, UGT1A1, SLC25A23, AFF4, PWP1, TMEM108, GIGYF2, CHMP4B, TTC29,
FAM3A, KATNAL2, SLC25A32, CD2BP2, HNRNPA3, LNPK, TRUB2, VPS16, ZBTB4, POLR2A, PPP1R3B, ABCB8, CEP162, AQP5, GATA5, SLC25A12, METAP1D, MTLN, CEP95, PMVK, PSG2, NPIPA6, CACUL1, NOL8, DNAJB9,
THAP5, SUPV3L1, PVRIG, PRMT3, PES1, CSF3, ZNF74, LRRC37A3, HELQ, MRPS18C, RBM15B, SUMO2, DHRS12, GAREM2, PLEKHG2, OSBPL1A, IST1, RSPRY1, MSANTD1, ISLR2, RAB21, PSME3IP1, RTF1, TEX10, TRIM8,
CCAR1, UBE4B, RENBP, FABP9, KRTAP9-2, ACAP1, NUDT10, CLCN1, KIAA0586, TOPORS, SMC3, DLX2, PNPO, ACYP1, GYG1, RANGRF, NPTN, OR2A7, YBX2, PPM1H, COMTD1, KLF15, ATP6V1D, FAM117A, KAT7,
AVL9, STX6, CEP63, PRKCE, ARL4A, OTUD1, SYNJ2, CLEC18A, CABLES2, TIMM8A, STK31, SLC38A7, FMN2, SHOC1, PNRC2, MOGAT1, GHRHR, CHMP5, SSTR1, SCRN1, UNC13D, PRMT9, VCX2, VCX3A, RAI14,
ITGB1, PRMT1, ZNF280A, LOX, DEFB131A, THNSL1, KHSRP, THUMPD2, RAB22A, POLR2H, SLC35E3, ZNF775, TMPPE, GLB1, CATSPERD, E2F6, MYOZ2, SPOCD1, NRBF2, TCEAL6
